GO term: pyrimidine nucleotide transmembrane transporter activity
Species: Drosophila melanogaster
Database: Gene Ontology annotations
Description: Enables the transfer of a pyrimidine nucleotide, any compound consisting of a pyrimidine nucleoside esterified with (ortho)phosphate, from one side of a membrane to the other.
Identifier: GO:0015218
Parent terms: is a nucleotide transmembrane transporter activity
Aspect: molecular function
Evidence codes: IBA biological aspect of ancestor; IEA electronic annotation; ISS sequence or structural similarity

Genes annotated directly (1):
- Rim2 (Replication in mitochondria 2): enables, IEA; IBA; ISS PMID:24469456
